TNFRSF10D (Homo sapiens): relations recorded in curated interaction databases

TNFRSF10D interacts with ACLY (IntAct) [PMID 17353931]; ACVR2A (BioGRID) [PMID 33961781]; APOL3 (IntAct/BioGRID) [PMID 32296183]; ARFIP1 (IntAct/BioGRID) [PMID 32296183]; CALR (IntAct) [PMID 17353931]; CERK (BioGRID) [PMID 33961781]; CIAO2A (IntAct/BioGRID) [PMID 32296183]; COL1A1 (BioGRID) [PMID 33961781]; COPB2 (IntAct) [PMID 17353931]; CSDE1 (IntAct) [PMID 17353931]; CYCS (IntAct) [PMID 17353931]; DARS1 (IntAct) [PMID 17353931]; DHX9 (IntAct) [PMID 17353931]; ECPAS (IntAct/BioGRID) [PMID 32296183]; FAM114A1 (IntAct/BioGRID) [PMID 32296183]; GAD2 (IntAct/BioGRID) [PMID 32296183]; GANAB (IntAct) [PMID 17353931]; GOLPH3 (BioGRID) [PMID 33961781]; GOLPH3L (BioGRID) [PMID 33961781]; GPR34 (BioGRID) [PMID 33961781]; GSPT1 (IntAct) [PMID 17353931]; HNRNPM (IntAct) [PMID 17353931]; HSBP1L1 (IntAct/BioGRID) [PMID 32296183]; HSPE1 (IntAct) [PMID 17353931]; HYOU1 (IntAct) [PMID 17353931].
TNFRSF10D interacts with IMPDH2 (IntAct) [PMID 17353931]; INPP5K (IntAct/BioGRID) [PMID 32296183]; IQGAP1 (IntAct) [PMID 17353931]; KIF5B (IntAct) [PMID 17353931]; LAT (IntAct/BioGRID) [PMID 32296183]; LRP10 (BioGRID) [PMID 33961781]; LRPPRC (IntAct/BioGRID) [PMID 17353931]; LRRC32 (BioGRID) [PMID 33961781]; MARS1 (IntAct) [PMID 17353931]; MIEF1 (IntAct/BioGRID) [PMID 32296183]; MIF (IntAct) [PMID 17353931]; MTERF4 (IntAct/BioGRID) [PMID 32296183]; MTHFD1 (IntAct) [PMID 17353931]; MTPN (IntAct) [PMID 17353931]; MYH10 (IntAct/BioGRID) [PMID 17353931]; NKAPL (BioGRID) [PMID 33961781]; NUDC (IntAct) [PMID 17353931]; PABPC4 (IntAct) [PMID 17353931]; PCYT1A (IntAct/BioGRID) [PMID 32296183]; PDCD6IP (IntAct) [PMID 17353931]; PFAS (IntAct/BioGRID) [PMID 17353931]; PITPNC1 (IntAct/BioGRID) [PMID 32296183]; PLPP6 (IntAct/BioGRID) [PMID 32296183]; PLS3 (IntAct) [PMID 17353931]; POLL (IntAct/BioGRID) [PMID 32296183].
TNFRSF10D interacts with PSMC1 (IntAct) [PMID 17353931]; PSMD1 (IntAct) [PMID 17353931]; RANBP1 (IntAct) [PMID 17353931]; RBBP4 (IntAct) [PMID 17353931]; RBP1 (IntAct/BioGRID) [PMID 32296183]; RHPN2 (IntAct) [PMID 17353931]; RMDN2 (IntAct/BioGRID) [PMID 32296183]; SEMA4G (IntAct/BioGRID) [PMID 32296183]; SENP2 (IntAct/BioGRID) [PMID 32296183]; SEPHS1 (IntAct) [PMID 17353931]; SF3A1 (IntAct) [PMID 17353931]; SF3B3 (IntAct/BioGRID) [PMID 17353931]; SHMT2 (IntAct) [PMID 17353931]; SLC39A7 (IntAct/BioGRID) [PMID 32296183]; SMC2 (IntAct) [PMID 17353931]; SUCLA2 (IntAct/BioGRID) [PMID 32296183]; TARS2 (IntAct/BioGRID) [PMID 32296183]; TBRG4 (IntAct/BioGRID) [PMID 32296183]; THAP4 (IntAct/BioGRID) [PMID 32296183]; TKT (IntAct) [PMID 17353931]; TNFRSF10A (HPRD) [PMID 16319225]; TNFRSF10B (HPRD) [PMID 16319225]; TNFSF10 (IntAct/DIP/BioGRID/HPRD) [PMID 9382840, 9430226, 20103630]; TRIM28 (IntAct/BioGRID) [PMID 17353931]; TUFM (IntAct/BioGRID) [PMID 32296183].
TNFRSF10D interacts with USP5 (IntAct) [PMID 17353931]; VARS1 (IntAct) [PMID 17353931]; WDR1 (IntAct) [PMID 17353931]; WDR45B (BioGRID) [PMID 33961781]; XPO5 (IntAct) [PMID 17353931].